Gene set: Spliceosome
Organism: Caenorhabditis elegans
Source: WormEnrichr library KEGG 2019
Set type: genes taking part in a curated pathway

Genes (111):
- bcas-2 (Pre-mRNA-splicing factor SPF27)
- sftb-1 (Splicing factor 3B subunit 1 domain-containing protein)
- snr-4 (putative small nuclear ribonucleoprotein Sm D2)
- tcer-1 (Transcription elongation regulator 1;WW domain-containing protein)
- dib-1 (Thioredoxin-like protein)
- prp-8 (Pre-mRNA-splicing factor 8 homolog)
- pqbp-1.1 (WW domain-containing protein)
- hsp-1 (Heat shock protein hsp-1)
- prp-19 (Pre-mRNA-processing factor 19)
- emb-4 (AAA_12 domain-containing protein;DNA2/NAM7 helicase-like C-terminal domain-containing protein;Intron-binding protein aquarius)
- ctnb-1 (Beta-catenin-like protein 1 N-terminal domain-containing protein)
- hrpk-1 (Heterogeneous nuclear ribonucleoprotein K homolog)
- syf-3 (Pre-mRNA-splicing factor Syf1/CRNKL1-like C-terminal HAT-repeats domain-containing protein)
- snr-1 (Small nuclear ribonucleoprotein Sm D3)
- plrg-1 (Pleiotropic regulator 1)
- F44E5.5 (Heat shock protein 70)
- snrp-40.2 (WD_REPEATS_REGION domain-containing protein)
- syf-1 (Pre-mRNA-splicing factor SYF1)
- ddx-23 (putative ATP-dependent RNA helicase DDX23)
- uaf-1 (Splicing factor U2AF 65 kDa subunit)
- hel-1 (Spliceosome RNA helicase DDX39B homolog)
- repo-1 (Splicing factor 3A subunit 2)
- lsm-6 (U6 snRNA-associated Sm-like protein LSm6)
- Y108G3AL.2 (Pre-mRNA-splicing factor 38)
- lsm-4 (putative U6 snRNA-associated Sm-like protein LSm4)
- smr-1 (Tudor domain-containing protein)
- rnp-6 (Poly(U)-binding-splicing factor rnp-6)
- F33D11.10 (RNA helicase)
- rnp-4 (RNA-binding protein rnp-4)
- snr-6 (putative small nuclear ribonucleoprotein E)
- gut-2 (U6 snRNA-associated Sm-like protein LSm2)
- rsp-8 (RNA-binding protein;RRM domain-containing protein)
- mog-2 (putative U2 small nuclear ribonucleoprotein A')
- aly-1 (Chromatin target of PRMT1 protein C-terminal domain-containing protein)
- acin-1 (SAP domain-containing protein)
- snu-66 (SNU66/SART1 family protein)
- snr-7 (putative small nuclear ribonucleoprotein G)
- tag-65 (CID domain-containing protein)
- lsm-7 (U6 snRNA-associated Sm-like protein LSm7)
- prp-4 (Pre-mRNA processing factor 4 (PRP4)-like domain-containing protein)
- eftu-2 (Tr-type G domain-containing protein)
- uaf-2 (RNA-binding protein;Splicing factor U2AF 35 kDa subunit)
- rsp-1 (putative splicing factor, arginine/serine-rich 1)
- snr-3 (Sm domain-containing protein;putative small nuclear ribonucleoprotein Sm D1)
- ncbp-1 (Nuclear cap-binding protein subunit 1)
- C02B10.4 (RRM domain-containing protein)
- rsp-6 (putative splicing factor, arginine/serine-rich 6)
- rbm-17 (Splicing factor 45)
- ncbp-2 (Nuclear cap-binding protein subunit 2)
- prp-3 (U4/U6 small nuclear ribonucleoprotein Prp3)
- prp-18 (Pre-mRNA-splicing factor 18)
- prp-21 (uncharacterized protein)
- ddx-15 (Pre-mRNA-splicing factor ATP-dependent RNA helicase ddx-15;RNA helicase)
- aly-2 (Chromatin target of PRMT1 protein C-terminal domain-containing protein)
- sluh-7 (Pre-mRNA-splicing factor SLU7)
- snrp-40.1 (U5 small nuclear ribonucleoprotein 40 kDa protein)
- prp-9 (Matrin-type domain-containing protein)
- cyn-12 (Peptidyl-prolyl cis-trans isomerase)
- prp-6 (Pre-mRNA-processing factor 6)
- syf-2 (Pre-mRNA-splicing factor syf-2)
- snrp-3 (U1 small nuclear ribonucleoprotein C)
- thoc-3 (WD_REPEATS_REGION domain-containing protein)
- teg-4 (Splicing factor 3B subunit 3)
- bud-31 (Protein BUD31 homolog)
- rsp-4 (putative splicing factor, arginine/serine-rich 4)
- mog-4 (putative pre-mRNA-splicing factor ATP-dependent RNA helicase mog-4)
- lsm-5 (U6 snRNA-associated Sm-like protein LSm5)
- cwc-15 (Spliceosome-associated protein CWC15 homolog)
- isy-1 (Protein isy-1)
- ddx-46 (ATP-dependent RNA helicase PRP5/DDX46/KHDC4 KH domain-containing protein;RNA helicase)
- F11F1.1 (DUF148 domain-containing protein;SXP/RAL-2 family protein Ani s 5-like cation-binding domain-containing protein)
- C46F11.4 (RNA helicase)
- mag-1 (Protein mago nashi homolog)
- ccdc-12 (Coiled-coil domain-containing protein 12)
- cdc-5L (Cell division cycle 5-like protein)
- rsp-2 (putative splicing factor, arginine/serine-rich 2)
- rbm-22 (Pre-mRNA-splicing factor RBM22)
- wbp-11 (WW domain-binding protein wbp-11)
- thoc-2 (THO complex subunit 2)
- prp-31 (U4/U6 small nuclear ribonucleoprotein Prp31)
- usp-39 (Ubiquitin carboxyl-terminal hydrolase 39)
- rsp-3 (putative splicing factor, arginine/serine-rich 3)
- snrp-200 (U5 small nuclear ribonucleoprotein 200 kDa helicase)
- eif-4A3 (RNA helicase)
- snr-2 (putative small nuclear ribonucleoprotein-associated protein B)
- snu-13 (Small nuclear ribonucleoprotein associated homolog 13)
- rbm-25 (PWI domain-containing protein;RRM domain-containing protein)
- F44E5.4 (Heat shock protein 70)
- cyn-11 (Peptidyl-prolyl cis-trans isomerase 11)
- thoc-1 (Death domain-containing protein)
- phf-5 (PHD finger-like domain-containing protein 5A)
- prp-38 (Pre-mRNA-splicing factor 38)
- cyn-13 (Peptidyl-prolyl cis-trans isomerase;Peptidyl-prolyl cis-trans isomerase E)
- snr-5 (putative small nuclear ribonucleoprotein F)
- skp-1 (mammalian SKIP (Ski interacting protein) homolog)
- sap-49 (Splicing factor 3B subunit 4)
- snrp-27 (U4/U6.U5 small nuclear ribonucleoprotein 27 kDa protein)
- sftb-6 (Splicing factor 3B subunit 6-like protein)
- hsp-70 (Heat shock protein 70)
- hrpa-1 (Heterogeneous nuclear ribonucleoprotein A1)
- ddx-17 (RNA helicase)
- sftb-2 (PSP proline-rich domain-containing protein)
- prp-17 (Pre-mRNA-processing factor 17)
- snu-23 (Putative zinc finger matrin-type protein snu-23)
- mog-5 (putative pre-mRNA-splicing factor ATP-dependent RNA helicase mog-5)
- sap-140 (U2 snRNP-associated SURP motif-containing protein)
- aly-3 (Chromatin target of PRMT1 protein C-terminal domain-containing protein)
- lsm-8 (U6 snRNA-associated Sm-like protein LSm8)
- mog-1 (putative pre-mRNA-splicing factor ATP-dependent RNA helicase mog-1)
- lsm-3 (U6 snRNA-associated Sm-like protein LSm3)
- rnp-7 (U1 small nuclear ribonucleoprotein 70 kDa)
